Organism: Homo sapiens
Source: DSigDB
Evidence: approved drug, ChEMBL activity

Targets (1):
- CYP3A4 (cytochrome P450 family 3 subfamily A member 4): AC50 5011.87 nM; Potency 5011.9 nM

Compound: MORICIZINE
